negative regulation of reactive oxygen species metabolic process
Homo sapiens, miEAA, miRPathDB GO Biological process mature

microRNAs (15):
hsa-miR-106a-5p, hsa-miR-125a-5p, hsa-miR-125b-5p, hsa-miR-138-5p, hsa-miR-181a-5p, hsa-miR-199a-5p, hsa-miR-21-5p, hsa-miR-221-3p, hsa-miR-27a-3p, hsa-miR-34a-5p, hsa-miR-605-5p, hsa-miR-625-3p, hsa-miR-6806-5p, hsa-miR-6877-5p, hsa-miR-9-5p
